Organism: Homo sapiens
Source: ChIP-Atlas target genes
Method: ChIP-seq peaks within 1 kb of the transcription start site, averaged over public experiments; at most 1,000 genes are listed

Genes ranked by mean peak score (1000):
SPOCD1, H1-2, H4C11, H4C12, H3C2, H4C15, H4C14, H3C13, H2BC18, H2AC11, H2BC11, H2BC21, H2AC21, H2AC20, H3C15, H3C14, H4C3, H2BC5, H1-4, H2BC12, H2AC12, H4C5, H4C1, H3C1, H2AC19,
H2AC18, POLG2, NRAS, H4C8, H4C2, H3C8, CD68, IL1R1, ZC3H10, H2BC4, H2AC6, ZNF236, FBRS, PI16, C3orf86P, RBM17, SNAPC5, ATP2C1, ZNF746, H1-5, DNAJB2, S100Z, RABEP1, MAP1LC3B2, NAT10,
BNIP3L, MTRNR2L2, H4C9, WDR74, H3C10, H2AC16, ACBD4, GTF2H4, SMARCC2, SCRIB, TSPOAP1, SDE2, MAN2A2, ZSCAN31, LZTFL1, C18orf32, H2BC8, H2AC8, TLCD1, NFE2, H3C4, H2BC17, H2AC17, NDUFS7, ST6GAL1,
SUMF2, MARCHF2, MTRNR2L8, H2AC4, RIPOR3, H2BC7, H2AC7, AHCY, H4C4, ATP6V0E2, KPTN, H2BC13, H2AC13, SGSM3, H1-3, PRAME, DNAJB14, TAL1, MOV10, CFAP418, SIRT4, HERC1, DAPK3, TTK, ZNF34,
ATF7IP, HROB, DCLK3, SECISBP2, SCAMP3, H2BC26, H2AC25, PEX39, FCER2, POLR3E, EDC4, BLVRB, ATP5MC2, PPOX, MOB1B, H3C11, MRPS18B, RIT1, H3C7, TFR2, TPM4, RHBDF1, E2F3, HHIP, RAPGEF1,
SLFN14, ANKRD36B, ZC3H6, ANKRD13D, GP1BB, MED23, GYPB, THOC6, HCFC1R1, H3C3, TMEM230, LAMP1, LUC7L2, VEZF1, TMEM170A, MTHFSD, SMCO4, H4C13, TTI2, BCAR3, RHBDL1, CLPB, EEF1A1, GBA1, LINGO1,
SCFD1, H2BC12L, TADA1, ADGRG1, DDAH2, EXOSC6, PHF1, XXYLT1, SLC25A20, HMBS, H2AZ2, STX16, DRAM1, METTL5, PRKAG1, SACK1A, TSC22D4, PGK1, UBXN10, PLA2G2C, PRRT2, LAIR1, HEMGN, IQGAP2, BAZ2A,
FKBP8, PAFAH2, GPN2, CYB561D1, HDAC6, GYPA, AMDHD2, ZNF839, PIP4K2B, KLHL17, TSSC4, DIDO1, RNF225, GYPE, PPP1R12B, EEF1AKMT1, C12orf57, SLC26A11, SGSH, VILL, MND1, MEF2C, FDX2, NBEAL2, FMC1-LUC7L2,
FMC1, ITM2C, ZSCAN25, VWA7, CDH24, TCP11L2, MAN2C1, UFSP1, AIFM3, TAP2, POLDIP3, LDLRAD4, EPHB3, MSH4, SPMIP8, SNX15, KEL, NPAT, ATM, TIMM13, KXD1, C21orf58, HSPA6, CUL7, PTK2,
SHQ1, IMPDH2, PRR5, PPIA, GABARAP, AKAP8, CCDC144A, EIF2D, AQP8, CCR5, PPP1R37, OR52A1, RBM4, MAD1L1, CMIP, PRKRIP1, DNAJB4, ANKRD36C, H2BC15, H2AC15, ERMAP, SIRT7, TMED1, RFX1, KDM3A,
H3-7, ZBTB22, REPIN1, DHX8, PPARD, DRC8, SYNRG, USPL1, HMGB1, OSM, HMGA1, ID1, SP3, CHCHD2, PTK6, KRABD2, SLC14A1, SACK1E, BEGAIN, CD38, SAMD4A, NOS3, SPAG7, RGL2, TCAF2,
SRCIN1, TMBIM1, RAB3IL1, TXN2, COL1A1, ACIN1, EPN1, VPS28, TMPPE, GLB1, DECR2, CHMP2A, ZNF451, GTF2A1, C20orf203, RNF125, CCDC85B, NBN, CPQ, ZNF628, PSMG1, UNK, RBBP5, ITPRIP, TTC33,
CCDC59, BRWD1, TSEN54, CASKIN2, CD33, EXPH5, SPECC1, NFYC, GRHL3, RAB11A, KIAA1586, HINT3, LAX1, POLM, CAMK2D, SPN, IL21R, TMCC2, TOB2, SGK3, MAPK8IP3, SSBP1, DHRS11, TMEM9, PYGO2,
LOC101928120, HBE1, NOP2, RFX8, ITPKB, SLC35B1, DTWD2, BRDT, FOXO3, TPM1, DOCK6, LYL1, LTA4H, ZMPSTE24, GSTA4, ABCA7, MTIF3, CWC25, CALM1, ARFGEF2, LENG9, DHPS, DNAJA3, SMG8, NAPSA,
UMODL1, RHBDD1, LGR6, DDX19B, AARS1, ITGA4, CPNE5, NTPCR, HJV, CCRL2, ANKRD39, ACBD5, RBIS, AHCYL2, ADORA2A, CHEK1, ST3GAL3, RIMBP3C, RIMBP3B, PKM, KLF6, POFUT4, KLHL11, DVL2, NCOA7,
FAM131A, CCDC138, DPP9, FRG1, RIMBP3, SSH2, HECTD1, RABIF, SLC35E2B, RHOF, FBXO22, YWHAH-AS1, TLE2, NME1-NME2, NME1, MXD1, KDM3B, H2BC3, RPL41, KRTAP16-1, ANKRD36, MST1, TSPAN31, NRXN2, CYRIB,
ADRM1, HK1, EZR, NUDCD3, SPINK4, MTFR2, CIRBP, ZNF335, STAU2, KMT2A, ARHGAP22, TOM1, USP6NL, PRMT1, ASNS, FBXO31, CD28, NDST2, TNFRSF21, PCK2, NRL, SLC35A2, SLC25A51, RHCE, PPP1R35,
IFT140, CRAMP1, SRCAP, LOC730183, H2AX, EFHD1, ZNF425, ZNF398, SLC25A10, NUCB2, INTS2, RPS29, STING1, SLC38A8, DEF6, CHD8, ZCCHC4, TEDC2, MRPL34, FBXW9, CUL9, POM121C, HIF1AN, CDC7, HEXIM2,
WNK4, PPP1R16B, H1-1, MRPL48, POLR3B, NUDT15, DUSP10, CEP192, TUBGCP3, SPAG8, DBNDD1, SLC25A37, COX20, RPS15A, MRPL40, HIRA, SLC33A2, KMT5A, SNX16, ARHGAP25, ZNF438, ZBTB45, UBE2G2, PCBP1, CASS4,
INTS6, ZNHIT2, ZKSCAN2, ZFP69B, ING5, GABPB2, ASCL4, RAET1E, DHRS13, GAL, USP48, AJM1, ZBTB4, POLR2A, NOTCH2NLC, DIS3L, TSC1, GFI1B, GPX1, PFDN4, ZC3H4, SEC31A, RAD52, ARL6IP1, EIF4A1,
TRIM37, NECTIN1, CTNNB1, ATG10, ZMYM5, VPS39, TES, PLEKHG2, IFT38, B3GALT4, ASIC4, FXN, P4HA1, GRAP2, CYREN, PHIP, DDX18, BCL9, TSFM, STT3B, CARD11, TMEM259, SETD1A, MED18, COQ8A,
ZZEF1, CYB5D2, PCID2, CUL4A, IGF1, TPBGL, NOTCH2NLA, CXCR3, NACA, SLC60A2, CRK, CD36, SELL, ZBTB25, ZBTB1, BSCL2, ABCC5, ECI1, SNAPC3, NT5DC1, RFESD, CCN1, PSMD3, MRPS15, COPS4,
POLB, DDX59, CHI3L2, ATAD2, C1orf53, PRDM11, HAX1, BICD2, ANK1, DTHD1, USP30, ABHD6, NICN1, MPV17, FSIP2, NOTCH1, VPS26C, SCAND1, UPF3A, RNF187, GSTO1, SLC67A1, SF3B3, COG4, PEX3,
FLOT1, ARL9, ADAT2, NRTN, MLC1, NUF2, ERCC1, CCM2, B3GAT3, TMC7, PTMS, PPIL4, COX18, ARID5A, PRPF40B, UTP25, LATS1, KYAT1, MOV10L1, GFI1, ZSWIM3, ACOT8, ZFPM1, SNRPE, UPK2,
FTH1, AMPD3, SSH3, HEXIM1, DPEP2, CFAP20, CYP4F11, ACYP2, AGBL2, TMEM242, MRPL53, MTHFD2, C5orf24, MED4, CCDC97, TENT4A, HENMT1, COX7A2L, ANKDD1B, TTC21B, PKHD1L1, ZFP69, CAB39, MLLT11, CDC42SE1,
ATG4D, ADNP, RTTN, R3HCC1, NPM3, KMT5B, CD59, GATAD1, RILP, ZNF219, NUP214, IRX3, WDR83OS, WDR83, CILP, BAG2, PRMT5, RFX2, ZNF652, PIGO, CHPT1, SLC24A1, INTS14, NCBP3, UCKL1,
ZNF786, RNASEH2B, CD320, PDE1B, GP6, ZZZ3, ADA2, TPR, PARP2, ODR4, ELMO2, SMARCE1, SEPHS1, MAGOH, KAZALD1, MTX2, GTSF1, GCN1, ARSG, NUP62, IL4I1, ATF5, GATD3B, GATD3, VTA1,
RFX7, NMBR, GPR137, EPC1, RPS15, VPS36, GORASP2, MTF1, IDNK, DARS1, RTN4R, DHRS12, DGKD, CSE1L, NMT2, GSE1, DNAJC14, TIMM9, KIAA0586, AGA, TEX22, TDRD7, SUGCT, MPLKIP, CCDC107,
AARS2, SOD3, MGAT4A, LRRC1, TAF5, NUDT17, UTRN, FBXO4, SYCE2, RBSN, PSIP1, ILF2, HMGN4, TLE1, BORCS7, UBE2L3, TBC1D5, EXO5, NHLRC2, DCLRE1A, ANXA2, S100A13, GTF2H5, CHTOP, NEGR1,
SLC2A4, PPFIA4, NOTCH2, KANK1, HLTF, GRIK4, SENP1, PFKM, RGPD2, RGPD1, CBR4, KMT2D, BBS10, TUSC2, HYLS1, C1QTNF6, PHF11, ITGB3BP, EFCAB7, STAM2, SPG11, SELENOH, LOC100287896, LIPT2, FDPS,
CCDC71, ZNF341, STAG1, METTL8, HBG2, DNAJC9, RLF, KCNB1, CD2BP2, ANP32E, KAT7, DENND2D, SNRNP35, SIPA1, TMCC3, TMBIM4, SPAG4, PWP2, MXD4, LOC102724159, TMEM229B, PLPP5, LST1, DSTYK, CXCR4,
INTS15, PRDM1, POU2F1, KTI12, ARL8A, NQO1, NAXE, MAP2K5, DYNLT2B, EPRS1, GPS2, CEP85L, ZBED4, STRADA, ICAM2, ZNF821, SF3A3, CREM, SLA, RNF6, NANOS1, ADAT1, RCCD1, TRIM6-TRIM34, TRIM6,
SFT2D2, POP5, KLC2, SFSWAP, MTF2, FOXJ3, ARRDC2, HHEX, MS4A6A, CRBN, USF1, INO80C, MAN1B1, RAD23A, PRDX3, ZBTB40, WDR81, PRPSAP1, MRPS31, CCNG2, F2RL3, BRCA1, METTL26, IQCE, EHMT1,
CCNL2, RUNX3, CCNI, UBB, MYBPH, ELOVL2, DRC5, SMYD4, RPA1, ITM2A, TWF2, BMI1, ZNF684, ROBO3, THNSL1, GTF2A2, DTX4, DCT, CD200R1L, BNIP1, ZNF653, RHOT2, H2BC14, H2AC14, GLE1,
MYCL, RABGGTA, POMK, DDOST, TATDN3, NSL1, GOLGA1, SMG9, CCNC, ZNFX1, TDRD3, PRICKLE4, FRS3, TIMM21, MRPS23, MRPL38, FBXO15, FAM162B, ADAR, LCTL, KDM2A, GATAD2B, KIFC1, HBQ1, TAB1,
SLC35H1, DYNLRB1, USE1, NSFL1C, SCG5, NPRL3, MUC1, GTF2H2C_2, CCDC88A, CACNB3, SELENOO, RAB8A, ARL1, TMEM209, TAF4, RPL6, MEF2D, HOXC10, CCR7, ABCA3, TAF9B, H4C16, CRKL, TUT1, SREBF1,
SPATC1L, SLC27A4, FNBP4, BRD2, SPNS3, CEP135, CSK, ANKRD46, CAP1, VPS37C, PHF19, MDM4, RNF146, MIF4GD, CCNT1, ZNF76, POLR2J, FNBP1, SMN2, SMN1, PTEN, KLLN, CMAS, APOBR, OTUD7B,
DPY19L4, RXRA, CEP68, CCDC30, PPP6R1, NSUN4, NCAPD2, MRPL51, LYZL6, DAAM1, COG2, CHMP7, KMT2E, ESD, VEGFA, TP53I3, TJP3, ESCO1, CHD1L, MCCD1, IRAG2, FAM133B, RAB33B, RAD50, SLC39A8,
FARSB, ARPC3, ZFP64, FAR2, AP5S1, ADD1, PSMD9, HPD, SFT2D3, ROGDI, GMIP, TMEM223, NR1H2, MGA, HYI, CDK17, ARL8B, ALDH16A1, XKR9, WBP4, LACTB2, ELF1, SLC39A10, NDUFAB1, SNTB2,
EIF2S2, CUL5, CAPN15, RUNX1T1, KISS1R, ZNF25, YBEY, MCM3AP, AP1G1, UTP3, SCNM1, LYSMD1, LRRC71, H2BC10, GMPPB, TGM6, SPATS2, RASSF5, MAZ, EBAG9, SLC25A28, NCKIPSD, CLTC, UQCR11, NFKB2

Factor: CDC73 (cell division cycle 73)
